Organism: Bos taurus
Source: Gene Ontology annotations
Aspect: biological process
Evidence codes: IBA biological aspect of ancestor; IEA electronic annotation; ISS sequence or structural similarity

Genes annotated directly (9):
- ABCD2 (ATP binding cassette subfamily D member 2): involved in, IBA; IEA
- ACAA2 (acetyl-CoA acyltransferase 2): involved in, IBA; IEA
- ACADM (acyl-CoA dehydrogenase medium chain): involved in, IEA; ISS
- ADIPOQ (adiponectin, C1Q and collagen domain containing): involved in, ISS
- CPT2 (carnitine palmitoyltransferase 2): involved in, IBA; IEA; ISS
- ECHS1 (enoyl-CoA hydratase, short chain 1): involved in, ISS; IBA; IEA
- HADHB (hydroxyacyl-CoA dehydrogenase trifunctional multienzyme complex subunit beta): involved in, IBA; IEA
- HSD17B10 (hydroxysteroid 17-beta dehydrogenase 10): involved in, IEA; ISS
- SCP2 (sterol carrier protein 2): involved in, ISS

Genes annotated directly: involved in, IEA (18):
ACADVL ACAT1 ACOX1 MTLN ACOX2 HADHA PPARD SLC27A2 CPT1C ABCD3 CPT1A HSD17B4 ACOX3 ACOXL CPT1B EHHADH CROT ECH1

Genes annotated directly: involved in, IBA (7):
- A0A3Q1LS03
- ABCD4 (ATP binding cassette subfamily D member 4)
- HADH (hydroxyacyl-CoA dehydrogenase)
- ECHDC1 (ethylmalonyl-CoA decarboxylase 1)
- ECI1 (enoyl-CoA delta isomerase 1)
- ECHDC2 (enoyl-CoA hydratase domain containing 2)
- DECR1 (2,4-dienoyl-CoA reductase 1)

Further genes annotated to more specific terms (7):
- ACAD10 (acyl-CoA dehydrogenase family member 10)
- GCDH (glutaryl-CoA dehydrogenase)
- LOC511425 (acyl-CoA dehydrogenase family, member 10)
- ACADS (acyl-CoA dehydrogenase short chain)
- ETFA (electron transfer flavoprotein subunit alpha)
- CRAT (carnitine O-acetyltransferase)
- ETFB (electron transfer flavoprotein subunit beta)

GO term: fatty acid beta-oxidation
A fatty acid oxidation process that results in the complete oxidation of a long-chain fatty acid. Fatty acid beta-oxidation begins with the addition of coenzyme A to a fatty acid, and occurs by successive cycles of reactions during each of which the fatty acid is shortened by a two-carbon fragment removed as acetyl coenzyme A; the cycle continues until only two or three carbons remain (as acetyl-CoA or propionyl-CoA respectively).
Identifier: GO:0006635
Parent terms: is a fatty acid catabolic process; is a fatty acid oxidation
Child terms with annotated genes: fatty acid beta-oxidation using acyl-CoA dehydrogenase (8); fatty acid beta-oxidation using acyl-CoA oxidase (7)
